# Norovirus Hu/GII-4/CGMH26/2010/TW full_polyprotein 1..1699

Organism: Homo sapiens
Source: Enrichr library Virus-Host PPI P-HIPSTer 2020
Set type: human proteins that interact, or are predicted to interact, with a virus or viral protein
Resource: http://phipster.org/

Genes (44):
BAG3, TRIB3, YWHAG, ABL1, FN1, VCP, SFN, APP, YWHAB, CTNNB1, F2, CD8A, SQSTM1, TERF2, EP300, HSP90AB1, GRB2, CSNK2A1, TERF1, ATM, YWHAZ, YWHAQ, SRC, NPM1, CDK2,
EGFR, CUL1, SUMO2, BRCA1, CUL3, STAT1, MSN, HSP90AA1, TAP2, STAT3, YWHAE, VCAM1, CBX5, TP53, LILRB1, ESR1, TRAF2, YWHAH, PKM
